Relations of Homo sapiens VSX2 in MSigDB transcription factor motif sets, through Pathway Commons

VSX2 has its expression controlled by HNF4A; ITGAL; MYOD1; NHLH1; RELA; TCF3; ZEB1.